mitotic DNA replication
Xenopus tropicalis, Gene Ontology annotations

Any nuclear DNA replication that is involved in a mitotic cell cycle.

Identifier: GO:1902969
Synonyms: DNA replication involved in S phase involved in mitotic cell cycle; DNA replication involved in S-phase involved in mitotic cell cycle; mitotic cell cycle DNA replication; mitotic nuclear cell cycle DNA replication
Parent terms: is a nuclear DNA replication; is a mitotic cell cycle process
Child terms with annotated genes: mitotic DNA replication initiation (4); mitotic DNA replication preinitiation complex assembly (1); DNA strand elongation involved in mitotic DNA replication (1); Okazaki fragment processing involved in mitotic DNA replication (1); mitotic DNA replication maintenance of fidelity (1)
Aspect: biological process
Evidence codes: IBA biological aspect of ancestor

Genes annotated directly (2):
- mcm6 (minichromosome maintenance complex component 6): involved in, IBA
- mcm6.2 (minichromosome maintenance complex component 6 gene 2): involved in, IBA

Further genes annotated to more specific terms (8):
pola1, gins1, zmcm3, rad51, lig1, mcm4, cdc45, mcm2
